Organism: Homo sapiens
Source: ChEA3 tissue library, fibroblast
Content: genes co-expressed with the factor in samples of this tissue

Co-expressed genes (300):
WNK1, PRPF8, KDM2A, HUWE1, CDK12, CDC42BPB, SRRM2, CREBBP, ARHGAP35, EP300, LARP1, TRRAP, DDX17, TCF20, PRRC2A, NCOA6, CKAP5, MDC1, ARHGEF11, SPECC1L, ACIN1, MAML1, HNRNPUL1, NUP153, ARHGAP21,
SNRNP200, ASXL2, PRRC2C, CNOT1, PATL1, SRCAP, IQGAP1, USP24, HTT, AP2B1, TRIP12, ATP2A2, AFF4, XPO7, SPEN, CASC3, NR2C2, GNAS, KMT2B, UBTF, CBX1, GSK3B, FOXK2, STRN, TGOLN2,
EIF4G3, MLLT6, ATRN, NUP214, CDK5RAP2, ATXN2L, MARF1, POLR1A, ZNF592, SEC16A, TASOR2, EIF4G1, MED12, TEAD1, ANKRD17, UGGT1, MED1, MECP2, SMCR8, CHD4, SKI, WDR82, POM121C, CPSF7, ZNF664,
RAPGEF1, RALGAPB, BLTP2, UBE4B, ECPAS, NSD1, MCM3AP, KMT2D, CHD8, POLR2A, GPR107, SUPT6H, SF1, BRPF3, ADAR, PIP5K1A, DVL3, APP, SELENON, PBX2, GSE1, MAP4, ICE1, GNB1, CIC,
RGP1, UBR4, MAP4K4, MKI67, CIZ1, PLCG1, ATXN1L, TRIM44, MTOR, NUP98, HNRNPA3, ZNF609, IQSEC1, TPR, ERC1, NOTCH2, SETD5, BAG6, EIF3A, UBP1, ZC3H18, UTRN, HIPK1, CLSTN1, ATN1,
UBN1, TRAPPC10, GLYR1, PRRC2B, SIK3, DIAPH1, NUCLEOLIN, TNRC6A, TMEM131, ATXN7L3, MAST2, WDTC1, PCBP2, YAP1, HNRNPU, MARK2, PRKDC, MTCL2, HCFC1, TNPO2, GBF1, HNRNPUL2-BSCL2, FAM168B, XPO6, ZZEF1,
ILF3, OCRL, PDS5A, USP7, CNOT3, NUMA1, PACS1, DAG1, DYNC1H1, HECTD4, ACVR1B, SP1, PABPC1, BCOR, KIRREL1, PIP4K2B, AFDN, FAM168A, WASF2, IPO7, DOCK1, POM121, HERC2, SMARCD1, SF3A1,
ZFP91, SCAF4, SYNGAP1, DLST, AKT3, GTF2I, BPTF, AHCTF1, MLEC, ATP1A1, HNRNPUL2, FOXJ2, NEMP1, ZFYVE9, CTNND1, SPTAN1, RAB11FIP3, TAB2, SMC1A, PRKACA, TICRR, KHSRP, SAMD4B, CARM1, RAD23B,
SLC41A1, EFCAB14, YBX1, MED13L, OTUD4, COPG2, PARD3, CTCF, UPF1, PUM2, UBE3C, EPC2, NF1, PAFAH1B1, CHD6, GGA3, SLC7A1, ASXL1, ZCCHC14, ZNF777, DIDO1, ZNF532, RCOR1, MLLT1, MTA1,
DROSHA, ACACA, BCL9L, GANAB, SMG1, PDPR, DDI2, MED14, ADD1, ARHGAP32, UBAP2L, BRD1, SFSWAP, MPRIP, WDR26, BCL11B, AFF1, SUPT16H, ANKRD52, MYO9B, TOP2B, SIN3A, SETD2, ANAPC1, ABL1,
SRRT, MTMR12, NSD3, FAM20B, TRIO, FXR1, SMG7, NFE2L1, MPDZ, KMT2A, LSM14B, HIRA, AKAP11, DHX9, RBM33, SMG5, ZNF512B, ZC3H11A, B4GALT5, RFX7, TAOK1, NCKAP1, RERE, CMTM4, TAF4,
MED13, CLASP1, SMARCC2, PPP1R9B, PCNX1, MAPKAPK2, TMEM94, PTPRA, MADD, RP5-878I13.2, MGRN1, SPAG9, SYMPK, PRR12, SSRP1, ARFGEF1, KIF13A, PABPC4, GTF3C1, CASKIN2, EIF4EBP2, EEF2, ILRUN, BACE1, ESYT2

Transcription factor: ZNF318 (zinc finger protein 318)
